# PMC10353998-41467 2023 39965 MOESM1 ESM.pdf-2-TTN TTN

Organism: Homo sapiens
Source: Enrichr library Rummagene kinases
Set type: gene sets mined from supplementary tables of open-access papers
Resource: https://rummagene.com/

Genes (23):
- METTL14 (methyltransferase 14, N6-adenosine-methyltransferase non-catalytic subunit)
- AKT2 (AKT serine/threonine kinase 2)
- XPO6 (exportin 6)
- DBR1 (debranching RNA lariats 1)
- CEBPB (CCAAT enhancer binding protein beta)
- FOXJ1 (forkhead box J1)
- NPEPPS (aminopeptidase puromycin sensitive)
- EXOSC8 (exosome component 8)
- GCN1 (GCN1 activator of EIF2AK4)
- CCDC12 (coiled-coil domain containing 12)
- FANCM (FA complementation group M)
- SNAPC4 (small nuclear RNA activating complex polypeptide 4)
- IL3 (interleukin 3)
- WDR46 (WD repeat domain 46)
- OPA1 (OPA1 mitochondrial dynamin like GTPase)
- LMNA (lamin A/C)
- WTAP (WT1 associated protein)
- COPS2 (COP9 signalosome subunit 2)
- CLK1 (CDC like kinase 1)
- RBM39 (RNA binding motif protein 39)
- DDI2 (DDI proteasomal shuttling factor 2)
- DDX21 (DExD-box helicase 21)
- PPP5C (protein phosphatase 5 catalytic subunit)

Study: PMC10353998
